PTPRU (Homo sapiens): relations recorded in MSigDB transcription factor motif sets

PTPRU has its expression controlled by ATF1; ATF2; ATF3; ATF4; CEBPA; CREB1; E2F1; FOXO4; JUN.